Disease: neurodevelopmental disorder with growth impairment, quadriparesis, and poor or absent speech
Species: Mus musculus
Database: Alliance of Genome Resources disease annotations
Description: An autosomal recessive intellectual developmental disorder characterized by global developmental delay, delayed walking or inability to walk, moderate to profoundly impaired intellectual development with poor or absent speech, and poor overall growth, often with microcephaly that has material basis in homozygous mutation in the INPP4A gene gene on chromosome 2q11.
Identifier: DOID:0070811
Synonyms: NEDGQS
Parent terms: is a autosomal recessive intellectual developmental disorder; is a speech disorder
Evidence codes: IEA electronic annotation

Associated genes (1):
- Inpp4a (inositol polyphosphate-4-phosphatase, type I): implicated via orthology, IEA based on INPP4A (Hsa)
